Relations of Homo sapiens DHX58 in MSigDB transcription factor motif sets, through Pathway Commons

DHX58 has its expression controlled by IRF1; MAZ; PITX2; SREBF1; STAT1; STAT2.